GO term: mitochondrion-endoplasmic reticulum membrane tether activity
Species: Rattus norvegicus
Database: Gene Ontology annotations
Description: The binding activity of a molecule that brings together a mitochondrial outer membrane and an ER membrane either via membrane lipid binding or by interacting with a mitochondrial outer membrane protein, to establish or maintain the localization of the mitochondrion.
Identifier: GO:0140474
Synonyms: endoplasmic reticulum-mitochondrion membrane adaptor activity; endoplasmic reticulum-mitochondrion membrane tether activity; ER-mitochondrion membrane adaptor activity; ER-mitochondrion membrane tether activity; mitochondrion-endoplasmic reticulum membrane adaptor activity; mitochondrion-ER membrane adaptor activity
Parent terms: is a endoplasmic reticulum-organelle membrane tether activity
Aspect: molecular function
Evidence codes: IEA electronic annotation; ISO sequence orthology

Genes annotated directly (2):
- Selenon (selenoprotein N): enables, IEA; ISO
- Pdzd8 (PDZ domain containing 8): enables, IEA; ISO
